# MISP

Organism: Homo sapiens
Source: Harmonizome dataset Pathway Commons Protein-Protein Interactions
Set type: interacting protein
Association: protein-protein associations from low-throughput or high-throughput protein-protein interaction data
Measurement: association by data aggregation

mitotic spindle positioning.  (NCBI Entrez Gene Database, 126353)

Genes (160):
FYN, CA2, SPTBN2, STOM, PDS5B, CCNA2, NEDD1, SERPINB5, AHNAK, GPRC5A, GNB4, RAI14, CPS1, HNRNPU, CPM, DDX39B, GNB1, BCLAF3, ARF4, ANXA8, ESPL1, INF2, WEE1, ERH, RPL17,
CHCHD3, CORO1C, SQSTM1, RRAS2, PPL, WAPL, HNRNPCL1, SAMM50, FLOT1, PHGDH, PLS3, KIF24, PALM2AKAP2, TMOD3, DDX39A, IQGAP1, ANAPC4, CCNO, CDC25C, MAD1L1, PKM, LGALS1, SPRR2B, TPM1, GNAI3,
FLOT2, TRIM69, CLTC, GNAS, PPP1R12A, EXOC4, SMC1A, BCLAF1, EFTUD2, GNG12, ANAPC7, CDK17, RTN4RL2, SNRNP40, EXOC3, EIF4A1, CDC23, ACTR3, ALYREF, RAD21, TUBGCP4, SPRR2E, UBC, CHTOP, PGK1,
PACSIN3, FSCN1, HMGA1, FOLR1, ALDH3A2, CDKN1B, CDC27, GNAI1, NEXN, SASS6, TUBG1, ANAPC1, HNRNPA1, SKP1, COG5, CKS1B, PPIA, ABCG2, CDK5, TRIM29, ANAPC2, PRMT1, LYPD3, HSBP1, SNRNP200,
GNAI2, CCNB1, TYMP, SPECC1, GDI2, DSG2, PRPF8, PPP1CA, STAG2, TUBGCP3, PKMYT1, CHCHD6, POC1B, AURKA, RBMX, TJP1, DDX5, CKS2, COG7, ALDH18A1, LYN, TUBGCP6, CDK1, TUBGCP2, NSUN2,
SPRR2A, CEP192, SKP2, SSBP1, ALPP, SMC3, CDKN1C, HNRNPA1L2, BSG, IDE, GNB2, TASOR2, AURKB, CAPZA2, PPP1CB, ANXA4, TUBGCP5, SVIL, FANCE, AAR2, MZT2B, CLU, POC1A, TPM2, UBR5,
CCNB2, DYNC1H1, RPA2, PDLIM7, ALPG, PDS5A, POLDIP3, EZR, ANXA8L1, C1QBP

Link: http://www.ncbi.nlm.nih.gov/gene/126353
